microRNA set: manchette assembly (GO:1905198)
Species: Mus musculus
Database: miEAA, GO Annotations indirect mature

microRNAs (26):
- mmu-miR-10a-5p
- mmu-miR-10b-5p
- mmu-miR-1195
- mmu-miR-1199-5p
- mmu-miR-124-3p
- mmu-miR-139-5p
- mmu-miR-1946a
- mmu-miR-1946b
- mmu-miR-298-5p
- mmu-miR-3082-5p
- mmu-miR-3089-5p
- mmu-miR-324-3p
- mmu-miR-339-5p
- mmu-miR-363-5p
- mmu-miR-467f
- mmu-miR-546
- mmu-miR-665-3p
- mmu-miR-669m-3p
- mmu-miR-690
- mmu-miR-706
- mmu-miR-709
- mmu-miR-758-3p
- mmu-miR-759
- mmu-miR-7b-5p
- mmu-miR-804
- mmu-miR-876-5p
